Set: MP_INCREASED_CIRCULATING_INTERLEUKIN_12_LEVEL
Species: Mus musculus
Database: MSigDB 2026.2.Mm, Mammalian Phenotype Ontology
Description: increase in the amount in the blood of a heterodimeric cytokine that plays a role in innate and adaptive immune responses; it is produced by dendritic cells, macrophages and a variety of other immune cells and plays a role in the stimulation of interferon-gamma production by T-cells and natural killer cells
Exact source: MP:0008617

Members (37):
- Tnfrsf10b (tumor necrosis factor receptor superfamily, member 10b)
- Itgad (integrin, alpha D)
- Prdx5 (peroxiredoxin 5)
- Il27 (interleukin 27)
- Pcsk1 (proprotein convertase subtilisin/kexin type 1)
- Nfil3 (nuclear factor, interleukin 3, regulated)
- Olfm4 (olfactomedin 4)
- Smpdl3b (sphingomyelin phosphodiesterase, acid-like 3B)
- Slamf6 (SLAM family member 6)
- Lyn (Lyn proto-oncogene, Src family tyrosine kinase)
- Ifnar1 (interferon (alpha and beta) receptor 1)
- Pip4k2c (phosphatidylinositol-5-phosphate 4-kinase, type II, gamma)
- Prap1 (proline-rich acidic protein 1)
- Stat4 (signal transducer and activator of transcription 4)
- Marchf2 (membrane associated ring-CH-type finger 2)
- Tyk2 (tyrosine kinase 2)
- Unc93b1 (unc-93 homolog B1, TLR signaling regulator)
- Igtp (interferon gamma induced GTPase)
- Snrnp40 (small nuclear ribonucleoprotein 40 (U5))
- Pilrb1 (paired immunoglobin-like type 2 receptor beta 1)
- Sirt3 (sirtuin 3)
- Tlr8 (toll-like receptor 8)
- Siglece (sialic acid binding Ig-like lectin E)
- Sh3bp2 (SH3-domain binding protein 2)
- Wdr41 (WD repeat domain 41)
- Siglech (sialic acid binding Ig-like lectin H)
- Smcr8 (Smith-Magenis syndrome chromosome region, candidate 8 homolog (human))
- Lgals3bp (lectin, galactoside-binding, soluble, 3 binding protein)
- Stat1 (signal transducer and activator of transcription 1)
- Il27ra (interleukin 27 receptor, alpha)
- Asah1 (N-acylsphingosine amidohydrolase 1)
- Dhx58 (DExH-box helicase 58)
- Il12rb2 (interleukin 12 receptor, beta 2)
- Irgm1 (immunity-related GTPase family M member 1)
- Il10ra (interleukin 10 receptor, alpha)
- Il10 (interleukin 10)
- Tnfaip8l2 (tumor necrosis factor, alpha-induced protein 8-like 2)
